Organism: Homo sapiens
Source: miEAA, NPInter mature

microRNAs (6):
hsa-miR-130a-3p, hsa-miR-1298-5p, hsa-miR-23c, hsa-miR-23b-3p, hsa-miR-23a-3p, hsa-miR-1251-5p

microRNA set: NONHSAG037792
